Phenotype: fewer coelomocytes
Species: Caenorhabditis elegans
Database: WormBase phenotype annotations
Description: The number of coelomocytes are reduced compared to control animals. Coelomocytes are free-floating spherical cells lying in the pseudocoelomic cavity of animals that can endocytose many compounds.
Identifier: WBPhenotype:0001912
Parent terms: is a coelomic system development variant; is a cell number decreased

Genes whose perturbation gives this phenotype (8):
- C49A1.11 (ncRNA): (allele) WBPaper00033137
- ceh-34 (Homeobox protein ceh-34): (RNAi) WBPaper00033137
- eya-1 (Protein phosphatase eya-1): (allele) WBPaper00033137
- lit-1 (Serine/threonine kinase NLK): (RNAi) WBPaper00033137
- mab-5 (Homeobox protein mab-5): (allele) WBPaper00000913
- pop-1 (Protein pop-1): (RNAi) WBPaper00035290; (RNAi) WBPaper00033137
- sys-1 (Beta-catenin homolog sys-1): (RNAi) WBPaper00033137
- wrm-1 (Armadillo repeat-containing protein wrm-1): (RNAi) WBPaper00033137
